# FOXH1 (forkhead box H1)

Organism: Homo sapiens
Source: ChEA3 tissue library, fibroblast
Content: genes co-expressed with the factor in samples of this tissue

Co-expressed genes (300):
PAXIP1, GMEB1, ACTA1, RAB6C, RASSF9, WNK2, KCNN1, PAICSP1, PNLIPP1, RP11-346C16.4, CXXC5, FAM135A, TMEM168, CEP76, RPL26P19, ACTG1P23, SLC44A4, FAM197Y3, ZNF177, HCFC1R1, FAM197Y7, CDH3, GRM1, ARFGEF3, AGO4,
IQANK1, QTRT2, BEND2, NKX6-2, MAP2K7, PCDHB9, NMRK2, AC079753.4, GPT2, EID2B, CDH26, ACTR3C, CCNI2, VRTN, PRSS8, EPCAM, CLDN6, CRIPTO, RP11-147I3.1, CNDP1, LSR, SBK1, YBX2, ZSCAN10, KCNQ2,
FAM78B, GRIK5, ZIC3, SNAPC4, COL9A3, IQGAP2, RNF44, SYNJ2BP, KDF1, IGLON5, AP1M2, SMARCC1, NSUN5P2, SYT6, ALPL, MIEF2, TMEM125, TERF1, LARGE2, CNMD, DENND1C, CAMKV, PDZD4, C13orf42, PTPN6,
GLDC, GPC4, CBLC, F11R, CBX2, PRR36, EMILIN3, APELA, CALN1, TREH, VANGL2, SPINT1, CLDN7, TLR10, EPHX3, MYCN, TCF7L1, FBN3, UGT3A2, RCOR2, SEPTIN7P9, CALB1, NCR1, UVSSA, RPL30P15,
TJP3, CRABP1, LY6L, MALSU1, JARID2, CYP2S1, COL26A1, PRKCG, PRR27, ANO9, ABHD12B, PALM3, LHFPL4, HSD11B2, TENT5B, IGDCC3, FGFR2, PHC1, HHLA1, TNFRSF8, ZIC2, SALL4, GH2, IL2RG, CGN,
KIAA1671, SLC46A1, SCGB3A2, LRRN1, PRSS45P, PRDM14, GALNT17, KCNK5, ARHGEF16, MAL2, CDH1, SCG3, TSTD1, CACNA2D2, EPHA1, AIF1L, N4BP3, SMPDL3B, CAMSAP3, FGFR4, THG1L, PIM2, CRIP3, PYHIN1, OTX2,
SLC7A3, NALF2, ARHGAP4, LINGO1, CTSV, TFEB, ADD2, TCF15, NMU, COBL, TUNAR, MAP7, CCDC88C, ISYNA1, CHST4, B4GALNT3, ZNF215, PUDP, CNTNAP2, LIN28A, NASP, PLPPR3, CARMIL2, SINHCAF, ESRP2,
LRRK1, SALL2, GABRB3, PCDH1, LLGL2, SNRPN, EIF4E1B, GPC2, CACNA1B, FREM2, CD24, CGNL1, RPL39L, KIF26A, LYZ, RBPMS2, PRSS50, PLEKHG4B, ACTN3, GAL3ST3, TUBB2B, ECEL1P1, AASS, FRAT2, ESRP1,
TOMM7, GID4, MFSD6L, PSIP1, SPOUT1, SLC16A1, PODXL, VASH2, ADAP2, PHF21B, PTPRZ1, CCDC69, MEX3A, CACNG5, SEPHS1, CXADR, NKAIN1, L1TD1, ARID3B, LARP7, HCN4, SYDE2, B3GNT7, SPINT2, GAL,
LSM7, RPS16, GRM6, CRYGEP, TMEFF1, SORL1, CDC42BPG, JPH3, RAB11FIP4, ZFP42, IGSF9, PNMA3, KRTCAP3, RP11-153I24.5, ADRA2B, USP28, JPH1, SPTBN2, PCDHB13, SEMA4D, USP44, PIF1, RBM47, NECTIN1, SYT3,
PPP1R1A, CECR2, UBE2Q2P1, ITLN2, RHPN1, BDNF, RAB17, CARD11, NLRP7, GABRQ, GPM6A, UTF1, FGF19, CLN8, KDR, CTD-2537I9.19, LIN28B, RP11-83M16.4, PROM1, FOXD3, PLAAT5, MMP15, CDK18, RCC2, L3MBTL1,
KIAA1958, TOX3, SEMA6A, HPN, SETD6, CA14, LRRC61, KIRREL2, DNMT3B, ANKRD24, MUC3A, GRB7, IGF2BP1, RP11-547M24.1, TDRP, CELSR3, ST14, RNF214, SYT17, KNOP1, ARHGAP45, GDF3, ASB18, LCK, DSG2
